# CDX4 (caudal type homeobox 4)

Organism: Homo sapiens
Source: ChEA3 tissue library, urinary
Content: genes co-expressed with the factor in samples of this tissue

Co-expressed genes (300):
PTPRZ1, RP11-359E7.3, TMEM151B, KRTAP13-4, DPPA4, HLA-DPA3, L1TD1, CYP2A13, LIN28A, CNMD, USP44, NLGN4X, GET1P1, RP11-640N20.6, GPC4, AASS, TRIM71, GABRB3, CRIPTO, ZFP42, RP11-486M3.3, LRRN1, UCMA, POLR3G, RIT2,
DNMT3B, FGFBP3, SOX2, CFAP95, TERF1, DAZL, C19orf84, NR6A1, C1orf94, HES3, RP11-320A16.1, GUCA1A, NKAIN1, GABRA5, SYNDIG1L, OTX2, VRTN, NANOGP8, POU5F1, RP11-277E18.2, FEZF1, ANOS1, LRAT, C13orf42, TMEM132B,
PRDM14, UGP2, CCDC63, GRID2, CACNG7, OPTC, SLC7A3, ZSCAN10, RPL39L, FAM131B, CENPVL1, RP11-141O19.1, RP5-1155K23.4, GARIN1B, SEPHS1, DPPA5, TUNAR, PMEL, IGSF1, CUZD1, PHC1, APELA, PCYT1B, LHFPL1, AP1S2,
HSP90AB1, RP11-350D17.3, RAB3C, C5orf47, ATP1A2, NAP1L3, SYT6, GPR139, MTA3, PROKR1, RND2, HAPLN4, LRRK1, PABPC1L2B, CTD-2561J22.3, RP11-478C6.5, BNIP3P9, GRPR, HNRNPA1, CPNE9, GPR176, OR52A1, CRIP3, ECEL1P2, NLN,
INPP5F, RBPMS2, CRABP1, HTR1A, ZDHHC22, SLC2A3, ZIC3, RP11-547M24.1, GYG2, GPM6B, HCN4, AC104131.1, ADCYAP1R1, TESMIN, PLA2G3, RP11-240B13.2, PDYN, CRYBA4, STK26, MEGF10, IGLON5, MSANTD3-TMEFF1, SLC2A14, GH2, SALL2,
ECEL1P1, GLT1D1, TNFSF11, VASH2, PHC1P1, RPL7P20, CHGA, CST11, GPR19, CTPS2, VN1R46P, CAMKV, FOXA3, ETV3L, CCDC172, AKAP14, NDUFAF7, CRYGEP, FOXH1, FNDC7, GRIA4, RP3-365I19.2, UNC5D, CADM2, AE000658.30,
EIF4E1B, SINHCAF, RP11-114H24.2, CTD-2537I9.19, VAT1L, MAGEB1, CYP26A1, SEPTIN3, GSPT2, CCKBR, PLAAT5, IDO1, CHRNA9, ADD2, STRBP, PTPN5, CALN1, CYP2S1, PKIB, HHLA1, DNAJB5, TAFA4, EIF4EP5, JARID2, MTCYBP27,
MTCYBP12, SCGB3A2, RAB39B, M1AP, CTD-2195M15.1, PSIP1, ACTN3, GTF2E1, KLHL7, RP1-298M8.1, CATSPER4, MOB4, FXYD7, RIMS3, GLS2, SCRT2, PPM1B, HTR3A, CCNG1, NLGN3, AC090804.1, RP11-278L15.3, SYN3, ZNF878, ATXN7L1,
ABCB10P1, ETV1, SIRT1, IGHV3OR15-7, PACSIN1, CD24, KIF5A, LYPLA1P1, SLC25A3P1, DPYSL3, PPM1J, SFRP1, SLC27A6, SYT2, ABHD12B, ANO10, RP11-419M24.4, OR52N2, TMEM121B, CNKSR2, RPL39P38, PLP1, FZD7, RPL7P43, GNAQP1,
NANOGP2, ATP5PBP2, RMI2, TRIM60P19, UBE2Q2P9, DPPA3, AZGP1P2, DSTNP5, NKX1-2, HSPE1-MOB4, MTATP6P11, TSGA10IP, SPATA31A6, ZNF134, ATP5MGP7, TMEM35A, IGF2BP3, GDPD2, PDZD4, IGHV3-19, LRIG1, GFPT2, ZFAND6, ZNF732, PHB1P20,
CD164L2, RPL18AP15, CYCSP20, FKBP1B, TMEM132D, SALL4, SHISAL2B, KRT18P43, RP11-497J7.2, PPIAP14, ARL2-SNX15, RNASEH1P1, JPH4, ATP5F1AP4, RP1-138B7.6, NAP1L2, SLC16A1, GPN3P1, FAM222B, MTND1P26, FAM218BP, LRRC37A12P, DEFB106A, MTCO1P25, CTC-661I16.2,
MAGEB3, OR2T1, MTATP6P14, WBP1LP3, GJA1, RP11-78F17.3, TENT5B, RP11-430A19.2, SNURF, HMGB3P26, IGKV2-40, MAP2K6, RP11-643G16.3, CA11, CENPH, RP11-753B7.2, MTCYBP19, GCNT2, EIF4A2P4, RP11-554D14.2, OR7E5P, SELENOV, DHFRP2, PAK1, FXR1
